Organism: Mus musculus
Source: Gene Ontology annotations
Aspect: biological process
Evidence codes: IBA biological aspect of ancestor; IEA electronic annotation; IGI genetic interaction; IMP mutant phenotype; ISO sequence orthology; ISS sequence or structural similarity; NAS non-traceable author statement; TAS traceable author statement

Genes annotated directly (25):
- Acp4 (acid phosphatase 4): involved in, ISS; IBA; IEA; ISO
- Bcl7a (B cell CLL/lymphoma 7A): acts upstream of or within, IMP PMID:36305367
- Camk2a (calcium/calmodulin-dependent protein kinase II alpha): acts upstream of or within, IMP (occurs in hippocampus) PMID:17610578 | involved in, IBA
- Chrd (chordin): involved in, IMP PMID:17634368
- Cntn2 (contactin 2): acts upstream of or within, IMP (occurs in hippocampus) PMID:11178983
- Cpeb1 (cytoplasmic polyadenylation element binding protein 1): acts upstream of or within, IMP (occurs in hippocampus CA1) PMID:15169862
- Dlg4 (discs large MAGUK scaffold protein 4): involved in, NAS PMID:14980210; ISO; IEA
- Ephb2 (Eph receptor B2): acts upstream of or within, IMP PMID:11754835
- Grin1 (glutamate receptor, ionotropic, NMDA1 (zeta 1)): acts upstream of or within, IMP PMID:15576450 | involved in, NAS PMID:15003177
- Grin2a (glutamate receptor, ionotropic, NMDA2A (epsilon 1)): involved in, NAS PMID:15003177
- Grin2b (glutamate receptor, ionotropic, NMDA2B (epsilon 2)): involved in, TAS PMID:14622581; NAS PMID:15003177; IEA
- Grin2c (glutamate receptor, ionotropic, NMDA2C (epsilon 3)): involved in, NAS PMID:15003177
- Grin2d (glutamate receptor, ionotropic, NMDA2D (epsilon 4)): involved in, NAS PMID:15003177
- Hspa12a (heat shock protein family A (Hsp70) member 12A): acts upstream of or within, IMP PMID:37580315
- Jph3 (junctophilin 3): acts upstream of or within, IGI with Jph4 PMID:17347645 | involved in, IMP PMID:16809425
- Ncdn (neurochondrin): involved in, IBA; ISO; IEA
- Nog (noggin): involved in, IMP PMID:17634368
- Nsmf (NMDA receptor synaptonuclear signaling and neuronal migration factor): involved in, IEA; ISS; ISO
- Rac1 (Rac family small GTPase 1): acts upstream of or within, IGI with Kalrn (occurs in spinal cord dorsal horn) PMID:25865668; IMP (occurs in spinal cord dorsal horn) PMID:25865668
- Rasgrf1 (RAS protein-specific guanine nucleotide-releasing factor 1): acts upstream of or within, IMP PMID:11749043
- S100b (S100 protein, beta polypeptide, neural): acts upstream of or within, IMP PMID:11891290
- Snca (synuclein, alpha): acts upstream of or within, IMP (occurs in hippocampus CA1) PMID:17610578
- Star (steroidogenic acute regulatory protein): involved in, ISO; IEA
- Vgf (VGF nerve growth factor inducible): involved in, IBA; ISO
- Zdhhc2 (zinc finger, DHHC domain containing 2): involved in, ISS; ISO; IEA

Genes annotated directly: involved in, IBA (5):
- Camk2d (calcium/calmodulin-dependent protein kinase II, delta)
- Camk2b (calcium/calmodulin-dependent protein kinase II, beta)
- Arc (activity regulated cytoskeletal-associated protein)
- Syp (synaptophysin)
- Camk2g (calcium/calmodulin-dependent protein kinase II gamma)

Genes annotated directly: involved in, ISO (4):
- Gsk3b (glycogen synthase kinase 3 beta)
- Kcnn2 (potassium intermediate/small conductance calcium-activated channel, subfamily N, member 2)
- Mylk2 (myosin, light polypeptide kinase 2, skeletal muscle)
- Pmch (pro-melanin-concentrating hormone)

Complexes and other annotated entities (5):
- NMDA receptor complex, GluN1-GluN2A: involved in, NAS PMID:15003177
- NMDA receptor complex, GluN1-GluN2A-GluN2B: involved in, NAS PMID:15003177
- NMDA receptor complex, GluN1-GluN2B: involved in, NAS PMID:15003177
- NMDA receptor complex, GluN1-GluN2C: involved in, NAS PMID:15003177
- NMDA receptor complex, GluN1-GluN2D: involved in, NAS PMID:15003177

Further genes annotated to more specific terms (46):
Kmt2a, Grm5, Kdr, Fxr1, Rab8a, Fmr1, Ppfia3, Shank3, Rims1, Slc4a10, Shisa6, Rab11a, Syngap1, Lnpep, Syt4, Shisa8, Nptn, Kras, Synpo, Rab3a, Neurl1a, Grik2, Drd2, Syn1, Rab5a,
Atp1a3, Rab3gap1, Grik1, App, Kcnj10, Neto1, Agt, Shisa9, Syngr1, Gsg1l, Cln3, Slc8a2, Fcgr2b, Hras, Egr1, Unc13b, Bdnf, Unc13a, Kit, Fxr2, Nf1

GO term: regulation of neuronal synaptic plasticity
A process that modulates neuronal synaptic plasticity, the ability of neuronal synapses to change as circumstances require. They may alter function, such as increasing or decreasing their sensitivity, or they may increase or decrease in actual numbers.
Identifier: GO:0048168
Parent terms: is a regulation of synaptic plasticity
Child terms with annotated genes: regulation of long-term neuronal synaptic plasticity (39); regulation of short-term neuronal synaptic plasticity (21)
